# Noninfiltrating Intraductal Carcinoma

Organism: Homo sapiens
Source: DisGeNET, all sources
Class: Neoplastic Process

Score 0.3 or more (5):
- HIF1A (hypoxia inducible factor 1 subunit alpha)
- SLC2A1 (solute carrier family 2 member 1)
- CA9 (carbonic anhydrase 9)
- LDHB (lactate dehydrogenase B)
- STAT5A (signal transducer and activator of transcription 5A)

Score 0.1 to 0.3 (13):
BRCA2, ATM, CCND1, BRCA1, ERBB2, ESR1, LMNA, PGR, TP53, SEC23B, PALB2, BRIP1, C11orf65

Score below 0.1, mostly text-mined (468):
EGFR, PIK3CA, PTGS2, CYP19A1, PTEN, BCL2, VEGFA, CDKN2A, S100A7, RASSF1, AR, RPE65, UVRAG, TP63, CKAP4, AVP, RUNX3, MMP9, MSMB, MST1, MT-CO2, MUC1, SERPINE1, PLAU, RET,
TRIM27, TMPRSS13, LMLN, MTCO2P12, ACTB, AKT1, BCS1L, CD44, ERG, ESR2, EZH2, GATA3, HGF, MKI67, MMP11, NEU1, NME1, PIK3CG, SNAI1, NCOA4, NEURL1, CD274, ZNF469, ALDH1A1, KLK3,
BNIP3, CAV1, CCND2, CDKN1A, COL11A1, COX8A, CST6, CTNNB1, FGFR1, FHIT, SFN, GSTP1, MSH6, IRF5, KRT14, KRT19, LGALS3, LOX, MET, MME, NOTCH1, NOTCH3, PDGFRA, PIK3CB, PIK3CD,
PLG, PPARG, MAPK1, RAP1A, SDC1, MAP2K4, SIM2, AURKA, TBX3, TERF2, TERT, TGFB1, TRPS1, TBPL1, RBM39, ATP6AP2, PDCD4, FOXP3, SAGE1, SULF2, MIR183, MIR21, ANXA8, HOTAIR, H3P10,
AAMP, ADH1B, ADH1C, ADH4, ADH5, PARP1, AP2B1, JAG1, AGT, AGTR1, AIC, ERGIC1, ANXA2, NUDT2, STS, BAG1, BCL6, BCL9, BCR, BMP2, BNIP3L, DDR1, RUNX1, CD19, MS4A1,
CD86, CD33, CD34, CD59, CDH1, CDH11, CDH13, CDKN1B, CHEK1, CISH, CLU, COL1A1, COL5A2, COL10A1, CPD, CLDN7, CPOX, CREBBP, CSK, CSTA, CTLA4, CTSB, CTSV, CYC1, DAP,
DAPK3, DBT, ECI1, NQO1, DUSP6, EIF4E, EIF4EBP1, ELF3, ERBB3, ERBB4, EREG, FBL, ETV6, FASN, FAT1, FGF3, FHL2, FOXC1, FOXO3, FLNB, FLOT2, FLT1, FPR2, NR5A2, FYB1,
GAS6, GATA4, GJB2, GPT, GSN, GSTM2, GTF2H2, H3-3A, H3-3B, HDLBP, NRG1, HHEX, FOXA1, HOXA5, HSPA8, HSPB1, HSPB2, TNC, ICAM1, IDH1, IDH2, IGF1R, IGF2, IGFBP3, IGFBP7,
IL2RA, IL6, IL9, INHBA, IRF1, IRS1, ISG20, ITGA4, CD82, KIT, KPNA2, KRT5, KRT15, KRT17, KRT18, KRT81, RPSA, LBR, LEPR, LGALS1, LY75, EPCAM, SMAD4, MDM2, MIP,
MMP1, MMP2, MMP8, MMP13, MRC1, MUC2, MUC3A, MUC4, MYB, MYC, MYLK, NEFL, NEK2, NOTCH2, NOTCH4, NRDC, DDR2, OPRD1, OSM, P2RX5, PAX5, PAX6, PCOS1, CDK16, PDGFRB,
ENPP3, PECAM1, PI3, SERPINB5, PMS2, PON1, PPP2R2B, PRKACG, PRKD1, MAPK3, KLK10, PSMD7, PSMD10, PTCH1, PTGER2, PTHLH, RAC1, RAP1GAP, RARB, RASA1, RB1, RBP1, OPN1LW, S100A1, S100A6,
S100A8, S100A9, S100A10, S100B, CXCL12, SFRP1, SIAH2, SIX1, SKP2, SLN, SMARCA4, SMARCE1, SNCG, FSCN1, SOX2, SOX9, SOX11, SPAM1, SPARC, SREBF1, STAT1, STAT5B, SULT1E1, SYK, TFAP2A,
TFAP2B, TGFBI, THBS1, TIAM1, TIE1, TIMP2, TMPRSS2, TNFAIP3, TOP2A, TWIST1, UGCG, VIM, VWF, WNT1, CXCR4, ALDH5A1, NCOA3, NRIP1, CUL3, SEMA7A, USO1, AKR1C3, IRS2, INPP4B, NRP1,
CCN5, P4HA2, HSPB3, MAP3K14, CLDN1, DIRAS3, MTA1, ARHGEF2, XPR1, CD163, SLIT2, NHERF1, ADIPOQ, COX5A, GRAP2, LPXN, EIF2AK3, CXCL14, APOBEC3B, NCOR1, NCOR2, CELSR1, BLTP2, GAB2, TLK1,
MRC2, THOC1, HDAC6, PDZK1IP1, RABEPK, LANCL1, TUBA1B, SPAG11B, FST, NXF1, NCOA2, CIB1, IFI44, OLFM4, TXNIP, POSTN, SCGB1D2, CTCF, PLAC1, PGRMC1, SMR3B, EBNA1BP2, KCNQ1OT1, COPS5, DNAJB4,
PTP4A3, GALNT6, VASH1, CILK1, KDM2A, PEG10, SULF1, CBX7, POFUT1, SEC14L2, SMUG1, AMACR, TMEFF2, CADM1, QPCT, BRMS1, PART1, TES, PELP1, FOXP1, HPGDS, PYCARD, ADGRE2, PRLH, MEMO1,
ADIPOR1, UBR5, HSD17B7, SIRT6, GDE1, WWOX, SPA17, KRT20, OTUD4, TET2, TRIM62, DEPDC1, DOK4, PAG1, PBK, SLC12A9, PCBP4, INTS2, MIB1, MUC3B, HEATR6, NOD2, CDK15, WDR77, ADIPOR2,
VTCN1, LPCAT1, PPP1R2C, CD276, SCGB3A1, AZIN2, ANIB1, ACVR1C, SPATA18, CKS1BP7, MUC17, GATA5, CCDC112, ARMH1, GADL1, TIPE3, MIR106B, MIR10B, MIR126, MIR132, MIR139, MIR140, MIR146A, MIR150, MIR155,
MIR17, MIR181A2, MIR195, MIR205, MIR223, MIR29C, MIR93, MIR151A, MIR409, MIR455, SPAG11A, MIR557, POTEF, MIR671, LY75-CD302, SCHLAP1, H3P28, H3P33

UMLS: C0007124
